# RUNX1 (RUNX family transcription factor 1)

Organism: Homo sapiens
Source: ChEA3 tissue library, cervix
Content: genes co-expressed with the factor in samples of this tissue

Co-expressed genes (300):
NNAT, COL16A1, BMPR2, COL8A2, MYO1D, PTK7, COL6A1, THBS2, CLIP2, COL6A2, AEBP1, MFGE8, MDK, MMP14, COL1A1, FBLIM1, BGN, PTPN13, TACC1, COL6A3, DLC1, TENM4, C1QTNF5, KIAA1755, LAYN,
TRIB2, PLEKHH2, CYP7B1, LPAR1, CORO2B, HS3ST3A1, SFRP1, SRPX2, ADAMTS7, ISLR, PDPN, TSHZ3, XG, PDGFC, EYA2, SERPING1, NIPAL2, EFEMP2, NFIX, STAT2, ZNF532, TAGLN, EMILIN1, NEFM, PCDHGB2,
RND3, IFFO1, CLDN11, CERT1, CDH13, GPNMB, DKK3, CLIP3, ACSS3, TMEM204, COL14A1, MIMS2, MAF, PCDHGA11, NRP2, TCF4, DNAAF9, DACT1, SLC7A8, ST8SIA2, SPATA18, PLEKHA4, NYNRIN, SGIP1, ANK2,
MICAL1, RIN2, COL13A1, MXRA5, SPON2, PIK3IP1, GNA14, THY1, AKAP19, ADAM33, TMEM200A, CMTM3, FNDC4, EGFL6, CLIP4, PCDHGB4, PLTP, COL1A2, WNT5B, PCDHGB3, LUM, PCDHGA3, RBM24, TBC1D1, CTHRC1,
LRRN1, RXFP1, CTSK, ZDHHC1, TSPYL5, NLGN1, MAGEL2, PRKG2, PCDHGB7, GSN, CPXM1, H2BW2, PCDHGA12, TMEM35A, MOXD1, CTSB, C1R, CCL11, TMSB15A, SELENOP, SNAP91, STON1, FAP, ABCA9, MMP2,
GREM1, CTSO, POSTN, DPP4, RET, VCAM1, APLF, PKIG, DCN, ANTXR2, SPHKAP, PLXDC2, BRINP1, CDO1, IL33, RNF144A, OLFML3, LL0XNC01-240C2.1, PTGER2, MXRA8, LTBP2, STMN2, DOK5, EVC2, KCND2,
LRRN4CL, DNAI3, SULF1, TMEM252, MFAP4, MTCL3, BEX4, DKK1, PTN, SERPINF1, ABCA6, KCNS3, RSPO2, MAP1B, ALDH1A2, TCEAL7, PAMR1, RSPO1, U82695.9, LRCH2, HEPH, LRRC17, GPRASP2, PLPP4, PTGDR,
PCDHA6, TCEAL5, TPST1, WNT2, MGP, CHRM2, ADGRA2, RAB9B, NSUN7, MXRA5Y, MAGEH1, KCNK2, CSRNP3, METTL24, KRTAP1-5, FOXO1, PRSS35, CAMK2D, ASTN1, CCDC178, ECM1, DPYSL3, GAS2, CEMIP, HOXD12,
HYDIN2, TMEM215, LIMS4, C14orf132, CDH20, ADCY8, ITPKB, FAM162B, VAT1L, COL21A1, TCF7L1, EBF4, ZMYND12, PRELP, EVC, HFM1, ATP5PBP5, TMEM132D, PCDHGA4, RP11-703I16.3, ZNF491, COL24A1, MRC2, KIDINS220, ZMAT4,
KANK2, AMOT, NAP1L3, KLHL4, FBXO39, TP53INP2, PKIA, NDN, TBCK, PNMA8B, LHFPL3, PCDHGC3, SGCB, EPS8, CALD1, MLPH, HHIPL1, GTF2A1L, ADAMTS2, PDZRN3, POMC, EEA1, PTGES3P1, HSPB2-C11orf52, KIF3C,
C1S, ESR1, SCN5A, FIBIN, TP53INP1, PCDHGB5, MMP11, PCDHA2, CDH11, RP11-798K23.5, ANPEP, MMP3, TCEAL2, EDA2R, SLC2A12, LRFN5, PRR16, DACH1, APPL2, PRRX1, HIC1, PCDHA3, GALC, CASP12, PCDHB3,
FMOD, LOXL1, PTGFR, NR0B1, CNRIP1, CATSPERT, HOXD13, SPOCK1, ZBTB38, LOC100421166, IRS1, ACE, ARHGAP31, PCDHB5, HSPB2, TCAF1, ACSS1, RP13-565O16.2, USP9YP21, LRIG1, PHLDA1, CYS1, FAM131B, PCDHA7, ANGPTL2
